Relations of Homo sapiens TGS1 in curated interaction databases, through Pathway Commons

TGS1 interacts with ABCC9 (HPRD) [PMID 12189208]; AFG3L2 (IntAct/BioGRID) [PMID 26496610]; ANKRD28 (IntAct/BioGRID) [PMID 23414517]; CFTR (IntAct) [PMID 35156780]; COIL (IntAct/BioGRID/HPRD) [PMID 16713569, 34079125]; CREBBP (BioGRID/HPRD) [PMID 11912212, 12189208]; CRY1 (IntAct/BioGRID) [PMID 26496610]; DCAF13 (BioGRID) [PMID 29499938]; DNAJB4 (IntAct/BioGRID) [PMID 26496610]; EED (BioGRID/HPRD) [PMID 12943661]; EGLN3 (BioGRID) [PMID 26972000]; EP300 (BioGRID/HPRD) [PMID 11912212, 12189208, 12754253]; ERCC5 (IntAct/BioGRID) [PMID 26496610]; FAM177A1 (IntAct/BioGRID) [PMID 26186194, 28514442, 33961781]; FBL (IntAct/BioGRID) [PMID 21522132, 26186194, 28514442, 33961781, 35271311]; FTSJ3 (BioGRID) [PMID 33961781]; GET1 (HPRD) [PMID 12189208]; HNF4A (BioGRID) [PMID 18552123]; HSCB (IntAct) [PMID 24606901]; HSD17B10 (BioGRID) [PMID 22496890]; IGFBP3 (BioGRID) [PMID 33961781]; KPNA1 (BioGRID) [PMID 33961781]; LARP7 (BioGRID) [PMID 29845934, 33961781]; LIN28A (BioGRID) [PMID 24778252]; LSM10 (IntAct/BioGRID) [PMID 26496610].
TGS1 interacts with LSM11 (IntAct/BioGRID) [PMID 26496610]; LURAP1 (BioGRID) [PMID 33961781]; MAGED2 (IntAct/BioGRID) [PMID 26496610]; MAGOH (IntAct/BioGRID) [PMID 26496610]; MED1 (BioGRID/HPRD) [PMID 11912212, 12189208]; MED24 (HPRD) [PMID 12189208]; MYBPH (IntAct/BioGRID) [PMID 26496610]; MYH4 (BioGRID) [PMID 33961781]; MYH7 (BioGRID) [PMID 33961781]; NAE1 (BioGRID) [PMID 33961781]; NCOA1 (HPRD) [PMID 12189208]; NCOA6 (BioGRID/HPRD) [PMID 11517327, 11912212, 12189208, 12754253]; NFKBIB (BioGRID) [PMID 33961781]; NOP58 (IntAct/BioGRID) [PMID 21522132, 33961781]; NOXA1 (IntAct/BioGRID) [PMID 32296183]; PPARA (HPRD) [PMID 12189208]; PPARGC1A (HPRD) [PMID 12189208]; RASA4 (BIND) [PMID 15574333]; RRP9 (BioGRID) [PMID 33961781]; RSRC1 (IntAct/BioGRID) [PMID 26496610]; S100A2 (BioGRID) [PMID 33961781]; SCRIB (IntAct/BioGRID) [PMID 26496610]; SEPTIN10 (IntAct/BioGRID) [PMID 26496610]; SEPTIN2 (IntAct/BioGRID) [PMID 26496610]; SEPTIN7 (IntAct/BioGRID) [PMID 26496610].
TGS1 interacts with SF1 (IntAct) [PMID 26420826]; SNCA (IntAct/BioGRID) [PMID 26496610]; SNRNP70 (IntAct/BioGRID) [PMID 28514442, 33961781]; SNRPA (BioGRID) [PMID 35271311]; SNRPA1 (IntAct/BioGRID) [PMID 26186194, 28514442, 33961781]; SNRPB (BioGRID) [PMID 33961781, 35271311]; SNRPB2 (BioGRID) [PMID 33961781]; SNRPC (BioGRID) [PMID 33961781, 35271311]; SNRPD2 (BioGRID) [PMID 35271311]; SNRPD3 (BioGRID) [PMID 33961781]; SNRPE (IntAct/BioGRID) [PMID 28514442, 33961781]; SNRPF (IntAct/BioGRID) [PMID 28514442, 33961781, 35271311]; SNRPG (BioGRID) [PMID 28514442, 33961781]; SNRPGP15 (IntAct) [PMID 28514442]; SNRPN (IntAct/BioGRID) [PMID 28514442, 33961781]; SORBS1 (IntAct/BioGRID) [PMID 26496610]; SRGAP3 (BioGRID) [PMID 33961781]; SSB (BioGRID) [PMID 35271311]; SSX2IP (IntAct/BioGRID) [PMID 26496610]; TMEFF1 (BioGRID) [PMID 33961781]; TRIM67 (BioGRID) [PMID 36215168]; VIRMA (BioGRID) [PMID 29507755]; XPO1 (IntAct/BioGRID) [PMID 21522132, 26673895]; ZMYM1 (IntAct/BioGRID) [PMID 26496610]; ZNF467 (BioGRID) [PMID 33961781].
TGS1 interacts with ZNF76 (IntAct/BioGRID) [PMID 32296183]; ZRANB1 (BioGRID) [PMID 35944360]; ZZEF1 (IntAct/BioGRID) [PMID 26496610].